Organism: Homo sapiens
Source: Enrichr library GWAS Catalog 2025
Set type: genes mapped to variants associated with a trait
Resource: https://www.ebi.ac.uk/gwas

Genes (22):
ENTREP1 NUP210 KCNB2 CNTNAP5 SMAD2 ROPN1L CDK18 DEFB127 ARL5B KIF4B TUB B3GNT2 SPNS3 GALNT13 CLIC5 WDR72 PAX5 AASDHPPT KCNE4 GRK3 MAP1B JAKMIP1

Set: CORONARY ARTERY DISEASE IN TYPE 1 DIABETES
